Organism: Homo sapiens
Source: Harmonizome dataset COMPARTMENTS Text-mining Protein Localization Evidence Scores
Set type: cellular component
Association: protein-cellular component associations from automated text-mining of biomedical literature
Measurement: association by text-mining

Genes (1903):
CD4 CD44 HLA-B ICAM1 FN1 IL2 PLAU THY1 PLG TNF HLA-A ITGAM TFRC INS CD86 B2M SDC2 CD40 CCR5 CD80 CD19 LPO SDC1 SELL ITGAL
VCAM1 IL2RA IL1B ERVW-1 TF CD55 CD34 CD69 CD58 CSF2 NCAM1 SELE EGFR HLA-C F3 TGFB1 CD38 HLA-E FASLG TLR4 PROM1 CD5 SEBOX KLRK1 CTLA4
CD9 INSR IL1A CD46 ALB LDLR CD40LG FUT4 ADAM17 TNFSF10 CD33 LGALS7 FGF2 TLR2 TRAC LGALS3 CD24 MUC1 ITGA4 MMP2 IGHV3-30 CD59 PRNP MMP14 CD83
AKT1 MME ERBB2 SDC4 ALPL ALPP HLA-G ALPG CDH1 DPP4 CD22 CD79A IFNA1 FTL CD276 FURIN FTH1 HPSE CD81 SELP IL4 CD7 CXCL12 ANXA5 BST2
SCARB1 CD48 TNFRSF1A MGAT5 CD27 MICA CR1 FGF1 B3GAT1 PLAT SRC KLRD1 THBD LCK HBEGF LGALS1 IL6 FOXP3 DHDH SLC2A1 TIMP2 CFTR IGF1 CALR HLA-DRB1
PTPRC CD63 GPC1 MMP9 CXCR4 ITGA5 TFPI CCR7 CD8B PIGA LY96 ADAM10 FCER2 ITGB2 ICAM3 FCGR1A CAV1 BSG CD209 CXCL8 IL3 CD1D PLAUR APOE NOTCH1
ANXA2 NGF C5AR1 MCAM CD3G TAPBP CD247 EPOR TNFRSF1B TSHR SELPLG LAMP1 LPL EPCAM LTF RAMP1 NGFR PRF1 ANPEP GLB1 CD36 CALCRL FUT7 SCARB2 KLRC1
GPC3 GYPC MRC1 MRAP FCER1A NT5E ITGB1 JAK2 ST6GAL1 AGER CDH2 SULF1 CCL3 CD2 CANX IL10 DSG3 B4GALT6 CCR3 LAP3 ICAM2 MICB CCR2 DNAH8 KLRA1P
ITGB3 KNG1 CEACAM8 NEDD4L SPN ACKR1 PTPN11 HRAS MMP7 HLA-DMA DSG1 CCL2 CCR1 CD82 C1QBP FGFR1 CCL5 TLR3 ULBP2 BCR CD47 HBA2 VEGFA CSF1R ADCY2
CASP8 LYZ HBA1 RPSA TLR9 ULBP1 FOLH1 FLT3 MGAT4C PROCR TIMP1 MYD88 TGFBR2 CD200 ASGR1 F2R CTSA NANOG PSCA HSPA4 CFH CXCR3 VWF ASGR2 SERPINC1
ITGA2 JUN CD74 RAMP2 CEACAM1 MC4R CXCR1 VCL IL7R PTPRD MSLN ITGA2B MPO CD79B PTPN12 CASP3 NUCLEOLIN ABCG2 CD52 TLR1 P4HB MBTPS1 MUC4 CFI ABCB1
ITGAV AZU1 MET KDR CD14 HPX TNFSF9 TNC PDCD1LG2 CD1B RAMP3 CD28 TP53 PTH NCR1 ABCA1 CD151 PTPN3 GHR CD37 ACE STAT3 CXCR2 CD6 TREM1
CD1C FUT6 SDC3 KLRB1 ACAN SERPINE1 ST14 FUT2 ACP3 CD53 STAT1 ELANE CXCL10 IRS1 MUC16 THBS1 M6PR HGF ADA ENO1 RET ALCAM TGFB2 PVR C1R
CD3D ERBB3 VCAN F10 CCL4 ESAM IL7 GPC4 LTA CSN1S1 HSPD1 LRP2 CXADR SPINT1 THPO SULF2 ENGASE F7 CBL LPA SYK FCER1G SPP1 ECE1 EZR
CXCL9 IGF1R TNFRSF10B ITGA6 NPTN PCSK9 DAG1 IGFBP3 CADM1 ST8SIA2 IGF2R GNRHR CD70 NECTIN1 LRP6 CCL21 NEU3 ADRB2 FAP HAS1 ACHE SCGB1D1 LAG3 SCNN1G MUC5B
FOS GPLD1 ERBB4 CCL13 DMBT1 FYN APP CD72 PLA2G1B GYPE SOX2 TLR5 CCR6 CDSN HSP90AA1 TLR6 AOC3 SERPINB1 IFNGR1 CR2 ST3GAL1 KITLG CIITA ANXA1 F2RL1
CD226 MC2R CD96 HPN GCNT1 NPPA L1CAM FUT1 ENOX2 CEACAM6 TLR7 EFNB2 POMC TG HSP90B1 TGOLN2 F2 FCGR3A LNPEP MSN PRSS8 ULBP3 TYROBP ABO HAMP
FOLR2 GJA1 SGK1 DLL1 AFP IL6R C1S KIR3DL2 TAC1 CALCA RAC1 BCAN ENOX1 GRIA1 DNM2 AREG TMPRSS6 FUT5 TSPO BACE1 MUC21 FGFR2 MMP25 HAS2 CD163
SST RAC3 CD164 ST3GAL3 ADGRL1 MMP3 SLC3A2 ITGAX FLT1 MMP1 CDC42 TNFSF13B MDK TNFRSF14 CTSB SLAMF1 CSF1 NECTIN2 OSGEP C2 CD200R1 MELTF PF4 CALM1 TAT
GNRH1 IGF2 HLA-DRB4 CALM3 LY6E CALM2 FSHR HFE MPL SIRPA CD274 FCGR2A NRP1 SERPINE2 ART1 LYVE1 KIR2DL2 LYN C3 TIMP3 P2RX7 CHL1 ST3GAL4 MAPK3 CXCR5
ARRB1 CENPV TGFBR1 F12 LAMB2 MGAM AGPS PDPN CASR BTLA TGM2 LY75 ENG PDGFB CCL19 KIR3DL1 HMGB1 GUSB COX5A ADAM12 CTSG NPS CD93 DSP CD84
ADAM9 GRP PRTN3 CDON HAS3 ADAM15 GRB2 TPO CX3CR1 ARF6 GZMB CACNA2D4 GSTA2 CHRNA4 KRAS GSTA1 GSTA3 HGFAC MAPK14 CX3CL1 KLRC3 GSTA4 F11R SERPINB2 ENPEP
PCSK6 VAMP3 SOD2 GCG FCGRT HYAL2 CXCL16 CD8A APOA1 RNASEH2A KLRG1 CNPY3 LGALS8 LHCGR ADGRE5 FADD KEL JUP TJP1 ADM FUT9 TBC1D4 PROS1 PARP1 BMP2
MS4A1 ENTPD2 CLEC4M CSF3R ESR1 EDN1 CDH5 MESD CCR4 LILRA6 EXT1 CD244 JAK1 RDX MMP17 CCND1 TAP1 PXN FOLR1 GCNT4 MFGE8 IFNB1 TNFSF4 IFITM1 ARRB2
ITGB4 JAG1 PCSK7 SSTR2 MAG NFKBIA NEDD4 GCNT2 NRCAM SIL1 SCNN1A RAG1 WNT3A STX2 TSPAN1 LBP LY9 KIR2DL1 DCT CAT LRP5 EPHA2 GAPDH HJV BGN
OPRM1 CNTN2 IL4R SERPINH1 ZMPSTE24 IL1RN HRG DECR1 NOD2 KL DCN F9 NDST1 IL15 MMP16 ACTG1 ITGA3 DNTT LILRP1 MBP NHERF1 LILRB1 AMFR TRPV5 LALBA
CD109 VLDLR SORT1 SERPINF2 EIF3A CD68 IL5 CCL4L1 IFNG TNFRSF12A EPS15 STX4 ERF CPM PMEL GPR15 GPC5 TPBG SLC6A4 VIP LAMP2 CTSD HECA HLA-F HCG4P11
ENPP2 B4GALT1 STX1A CCL20 RAB8A GP2 NSF PODXL RAG2 EEA1 EPO BCL2L1 PNMA2 IDO1 PTCH1 KCNA4 MUC13 GPI ST6GALNAC2 CFP GP9 CSF2RA CHPF CXCR6 PSEN1
LEP GPC6 CCN1 CARS1 EFNA1 MGAT3 CCL22 NRAS CLEC2B CTSS FAS SMAD2 FPR1 CD180 ITGB6 AQP2 EFNB1 OLR1 ACTB PIGR BDNF S100A10 HS3ST1 IFNAR1 GRIN2A
AMBP CCL4L2 SI MARCO LRRC32 CLEC10A CSPG4 ITGB7 TNFRSF18 TGFB3 GDNF AP1M2 WNK4 GYPA HLA-DPB1 CARD17P CAV3 SLC22A11 NOS3 NES TLR8 HS6ST1 CRP CCL17 KCNA5
SEMA4D SCN5A PTN PTGS2 PTPN13 APOB F8 CXCL1 SEMA7A SRGN PDGFRB LAIR1 FCGR2B C5AR2 MUC2 SCNN1B S1PR1 ZHX2 BMP4 STAT6 MIF LVRN CLEC1A MC3R DSC1
GPIHBP1 KIR2DL3 ITGAE LTB PLCG1 CFB CTNNB1 ANTXR1 IDE HSPA8 TNFRSF10A HRH2 JAK3 MOGS CDR2 PREB FLNA PTEN IFNA2 SCN1B MOG TFR2 CD99 AP2M1 ADAM8
KCNC1 HMMR CLEC3A TYRO3 CD1A TMPRSS4 SH2D1A PTHLH SAG MEP1B DLK1 ADAM28 TYK2 PGRMC1 RHAG NEU4 APOH CLEC2D LGR5 AVPR2 SLC1A2 LTBR APLP2 KCNA1 CAV2
RHCE LGI1 SLC2A12 GLIS2 SLC1A3 UBE2S FST IRF1 NOTCH4 CELSR3 PCLAF PDZK1 TICAM2 ST3GAL6 FZD1 GNA11 GPR176 KLK3 ITGB8 LRIG1 TNFSF8 GNLY EPHA3 IFNAR2 SCN2B
PRKN PTPRZ1 GPER1 SLC20A2 LGALS9 ELN RAET1E MADCAM1 DSC3 GNA15 PTAFR BAX RAB11A SIGLEC14 SLC22A9 PRL FGF7 CALCR ZNF17 IGFBP1 FGF23 LRBA CCL11 CREB1 KCNA2
FUT3 CXCL11 HLA-DRB5 AGTR1 OCLN GRPR CCN2 RECK CDCP1 ERAP1 SSTR3 SOD3 SPG7 SORL1 GRIN2B GOLPH3 CMAHP ANG REL SLAMF7 ART3 NTS KCNJ2 SLC1A1 IGFBP5
CP GRM1 ANK1 MSMB KLKB1 CD160 ATP6AP2 MC1R KLK1 STAC CLEC9A CUBN MMP13 BTK P2RY2 KLRC2 ADRA1B TNFSF11 RHD TACR1 CLEC4A RIC3 MAP3K20 PDGFRA NOTO
NRG1 LILRB2 KCNMA1 CEACAM5 CRTAM IL13 C3AR1 REN FPR2 ABCG1 KIT GALP HLA-DQB3 MAPK8 POFUT1 SHH TXN AVP MEP1A MAGEA3 ST3GAL2 NRXN1 UGCG UBE2K CYB5R3
PLA2G2A OAT EXT2 MASP2 HLA-DQA1 ACE2 CD1E DPP10 EDNRA NOTCH3 CTRL PTPRJ DCLK3 SNX17 SPARC CA9 NCAN ACKR5 MTOR CNTN1 MCRIP2 SPAM1 GALE NEO1 IL31RA
RNPEP IL12RB1 SLC2A2 EPHB2 TTYH2 SCTR HS3ST5 NHERF2 GASK1B AXL ADGRE2 TNR KCNH2 LEPR CD200R1L IBSP CDAN1 NBPF10 MYC IL18 BGLAP NID1 HS6ST2 SRRM1 NDST2
OSTC SPHK1 RPL29 ICOSLG PRLR ADGRF3 CAPN14 PTGDR2 FGFR4 TFPI2 ENPP3 MRAP2 RNASE3 XCR1 IGFBP2 TNFRSF10C CLEC1B F5 ANXA6 NOD1 SLC6A2 PROC TIE1 ABCC8 GRK2
ST8SIA4 TRPC6 EPHB4 CCL8 ST8SIA1 BCAM SHKBP1 PSMC6 AQP4 SLAMF6 TIMD4 CTNND1 LIPG TACSTD2 SLPI ATP12A CDKN2A ATP4A HLA-DMB MS4A12 TYR ST8SIA6 CD300A GFAP SLC2A8
RNASE1 PDGFA SP7 SCAMP2 SCUBE1 SLC4A1 DRD2 USH2A PIGB SNAP23 ITGA1 APBB1 PCDH11X GNG8 ATR NLE1 PKD1 PLSCR1 CMA1 DAZAP2 PGR DSCAM HYAL1 VAV1 GABARAP
APLP1 BMPR2 PIGM GPHN SERPINB6 FZD10 UMOD KCNJ3 TSPAN8 EPHB3 CNR1 TAMALIN FGF4 PIGL IARS1 KLRF1 MBL2 AKAP17A SERPINA1 EPX FUT8 BEND3 LMAN2 GH2 RAE1
NT5C TNFRSF8 GRM5 PIGV HGS GUCY2C KCNQ1 PDCD1 MMEL1 STEAP1 TNFSF18 PSMA7 PI3 KCNE1 CPA6 KCNJ1 NPR1 FCN1 BCAP31 BST1 TAS2R16 TRH BDKRB1 RAET1G TREML4
BATF3 CILK1 PANX1 PTGER4 EPB41 NOTCH2NLA ECE2 PROKR2 CPB1 EPB41L2 HPR OGT NAGA EFNA2 MARCHF1 P2RX1 PPARG RHO GRIA2 CFHR1 TBC1D1 NOTCH2 MMP24 PRH1 EGR1
TRPC3 NELFCD TAAR8 SIGLEC9 CAMP GABBR1 CPD TBX21 MAGIX CARTPT ZBTB48 DDR1 ADGRG6 CRIM1 HLA-DQB1 NTN1 ROR1 SMAD4 BMP7 BTC LMAN1 CCL27 KCNE2 NCSTN SCN3A
KLK11 OXTR HMGA2 PIGW ART5 GFRA1 A3GALT2 EDA ADRB1 LRP4 SERPINA5 IVL PIGN RTN4R BPI CA2 CDH11 EFNA5 TSG101 KCNJ11 GLRA1 LONP1 JAM3 FOLR3 JMJD6
ZP3 ABCB6 SOX9 STX6 CBLIF SCN8A CCK SERPINA4 COL17A1 PCDH11Y TMPRSS2 ADRA2B CCL18 FCN2 SRSF1 VIPR1 PIGG EFNB3 MCHR1 GATA3 BTNL2 SMAD3 PSMB10 DEFB4A ADRA1D
RBMS2 RTP4 MRC2 GPC2 FLOT1 CTSC HP CD101 ARSH PDIA6 PRKD1 NF2 PIGO FZD9 SVEP1 LEPROTL1 SSTR5 CLEC4G SLC25A18 SLC40A1 MMP28 NRDC PGF GNAQ P2RX4
ATP2C1 GPA33 ITIH4 CREG1 GNGT1 BIRC5 DKK1 SKAP2 SLC6A7 SMPD1 TADA1 PTGDS S1PR2 MC5R PLPP3 DPP8 ADAM2 ALK MUC12 NR3C1 SMPD2 SIGLEC16 ATIC TMPRSS15 TMEM11
PTGIR SCN2A GOPC ZFYVE9 IAPP CSK BCL2L11 STXBP3 ENTPD8 B4GALT3 B4GALT2 CXCL5 LATS1 IL17A PCNA VIL1 KRT8 MMP12 PLA2G10 EVPL CDH13 RTP1 WNK1 ADRA1A FBN1
LEPROT PDGFD MLANA EPHA1 CSF3 WNT1 SMO GDF3 SLC9A3 TNFRSF21 NINJ1 FCRL4 KLF4 CSN2 IGH IL1RAP NPHS1 CLDN1 TSLP SFTPD TRPV1 MUSK RNASE2 LRP8 SOCS3
RTN4 CLEC12A CLDN7 ADAM22 ATP11A RAB1A ASPSCR1 WT1 UNC93B1 FZD7 FSCN1 PGLYRP1 DSG2 LUM DPP6 TGFA FCGR3B FGR XIAP RP9 WASL PTS CLEC7A DSC2 CCR8
ACVRL1 HTR3B SEMA3A CDK2 TIMP4 CHRM2 LGTN CASP9 PLEK ADORA3 CCL7 CCL26 CSNK2B ZBTB46 HTR3A FGFR3 PLXDC2 SNX27 WNT2 NLGN1 GATA2 GUK1 IL1R1 NTSR1 SEC24D
TNFSF12 KRT1 LOX NDUFB9 CTSL TICAM1 PTPN1 ZNRF3 GC ADGRL3 PPIA UGDH ANXA4 PGK1 TRADD LRP1B RIGI BMP1 GGT1 ODC1 CLEC4C PKD2 XCL1 HSPA5 HLA-DQA2
OXGR1 ST6GAL2 AKT2 PGAP2 ATRN AQP5 MYOD1 B4GALT5 TRAF3 H2AC20 CNTN5 TMPO NFAT5 H2AC18 H2AC19 ENPP1 BCL2 DYNC1I2 ENTPD1 EFNA3 LIFR RAB5A HADHB TNFSF14 ARF1
SERPING1 MLEC EHD1 GLYCAM1 OSMR ADAMTS15 COL18A1 B4GALNT2 XKR8 BDKRB2 IL11 PPBP TRIAP1 SLC5A5 SLC1A5 PIGH SPINT2 ATAD2 KRT18 KCNJ5 SLC22A6 CRK SOX17 SLC17A5 SIGLEC11
TMC6 TIRAP MS4A3 APLNR DLG1 GIPC1 PAX5 ADAM23 CPB2 PIGT KCNJ12 TNFRSF11B BOC SSTR1 SIGLEC10 FER SCARF1 STAB1 MMP15 UPK1B RHOQ GPBAR1 NR1I2 LY6H FFAR1
P2RX5 PLET1 CLEC2L THSD1 VAMP2 MAGEA8 NEU2 ATN1 SRRM2 NOG ANXA8L1 TM4SF5 LACRT AMPH PLPP1 MST1R TSPAN4 IL6ST PLS1 IL13RA2 MMP11 JAM2 SERPIND1 TRPM6 WNT5A
ADAMTS4 IRF3 RGMA DDIT3 ANGPT1 RAPSN HCK FLT4 TCN2 NAGK IL27RA GPR39 EPHA4 B3GALNT1 SLC29A1 MMRN2 LCT CDKN1A PLP1 FSCN2 HDAC7 TTC27 ZC3H12B IGKV3-11 ISLR
TLCD5 PAXBP1 DPRX KLRG2 TUBAL3 FARSA RTP3 ZSCAN25 CNTNAP5 CFHR4 ST8SIA3 ATP1A1-AS1 IGLJ2 HLA-DRA OBP2A MRPL32 PYROXD1 NMB GPAA1 ABHD14A KERA SIGLEC8 GPM6A PPIB KRT14
LRRC25 CHST11 NOS2 PDXK FSTL3 RAPGEF1 DDOST TFG GZMA STRA6 IFNLR1 KRT19 PACS1 AOC2 ADAM33 IL5RA IFNGR2 CAVIN2 SCN3B MST1 IGDCC4 PSENEN SRPX2 LGALS3BP RALBP1
FGF10 CD207 SLC7A5 TNFRSF10D HAPLN1 VTCN1 MMP8 GPRC5D ST6GALNAC1 HMGCR BCL6 LAMP3 KCNK9 NPY ID2 LPP CLCN5 GGT2P RELA NHERF4 ANXA8 ENO2 GPNMB CDKN1B PPL
VANGL2 IGHV5-51 CNPY4 SNX1 DPAGT1 GLG1 NPPB NEU1 LY6D NTM PLGRKT HLA-DRB3 ETAA1 CA12 SNRPD2 PREP CD248 PLXDC1 PTPRA FXYD1 SOX1 ABL1 GH1 RTN4RL1 CLEC4E
SLC10A2 SPTA1 AGT KAT5 CCKBR GIN1 CNTNAP1 IL32 TERT C4A ANKRD27 MANBA FCMR ANXA7 S100A8 PTPRB CRCP ANXA13 PSMB1 ADRA2A IL18BP CCL24 DPEP3 SMAD7 TRAT1
MYO5B ITGA7 GLRB RIC8B HEPH VPREB1 SLC9A5 MCM8 TTYH3 DEFB103B C9 HLA-DOB DPEP2 JAG2 B4GALNT1 NRP2 MFAP5 SLC6A1 S100A9 OSM USP8 SLC7A11 DSPP CXCL3 IRAK3
RAB13 ADAM32 ENPP4 ARF3 COMMD2 CNTFR APOC2 FAM20C CA7 RPIA GPR87 ABCB11 ATL2 RMND5A THOP1 TEK MUC3A DAB2 MAEA CXCL13 EIF2AK3 GLP1R VPREB3 RBP4 IGLV7-43
B3GNT7 FCRL3 FSCN3 FBLN5 RYK SEZ6L2 LTBP3 DMD ABCC1 TPM1 NIT1 PANX3 HSP90AB1 NRTN SLAMF8 CLMP CTTN ILK PRDX5 LAMA5 NODAL LTB4R STAT2 ETS1 ADGRG1
DCC MMP10 HAVCR1 CXCL6 AK5 PPIC MAPK1 SUCLG2 LRPAP1 PAX2 LY6G6C LY6G6E ROS1 PLCG2 IL10RA GATA4 RBPJ ABCA7 ABCC3 PPARA IL21 APPL1 RTN4RL2 KREMEN1 PIGC
MRO RAB10 AR AFF2 IFT122 CBS GNE SAR1A RAC2 SIGLEC7 RELB MARCHF9 GHSR LTBP2 HIF1A MTDH ALPI TSPAN3 PKD1L3 CHRNA1 GJB1 RBSN VIM EMB LY6K
FCN3 CFD MUC17 STX1B MAN1A1 FBN2 TRPV6 MMD IL2RG PKD1P6 PIGF CHST2 LMO2 EHD3 USP2 VEGFC SDCBP TMPRSS11D STIP1 REP15 LY6G5C FGFBP1 AQP1 ADAMTS9 EMCN
CDH6 SERINC5 PACS2 BAK1 GRIA4 PTPA ACTA1 BMI1 COLQ LGALS4 CA4 CMTM8 SYTL5 SOX10 APMAP GAD2 SYP ARHGAP35 ADSL CCL1 TPM3 GPR17 ADAMTS3 FCAMR DEFB104B
LILRA2 MYB LCP2 SAA1 PLA2G2D GPRC5C SIAE S1PR3 PGAP3 CD300C POU5F1 ASIC1 FGD1 PAM SOS1 DEFB103A NPTXR PDLIM7 ROBO2 NANS BCAP29 HCN1 GIP CTF1 BANF1
TGFBI PLXNB1 RAB1B SCN4A KCNJ16 TRPC5 SLC26A3 THBS2 ANK3 GLUL ABCC4 TNFRSF13B ARHGEF1 IRF6 GSTM1 ADO A4GALT GCGR NPR3 ASIC2 STIM1 CYS1 DNAJC1 GAL3ST1 SLCO6A1
USE1 PTGDR BCHE IRF2 LAIR2 RNF43 HCN2 SH3BP2 RXFP1 PIGZ DES SELENBP1 PAK1 CDIPT IRS2 SLC35C1 B4GALT4 FFAR4 PGAP1 AIMP1 TSPAN15 PLA2G4A FCAR SLC44A4 TCF4
CPED1 SLC11A2 GGTA1P

Gene set: cell surface
The external part of the cell wall and/or plasma membrane. (Gene Ontology, GO_0009986)
